Organism: Homo sapiens
Source: ChIP-Atlas target genes
Method: ChIP-seq peaks within 1 kb of the transcription start site, averaged over public experiments; at most 1,000 genes are listed

Genes ranked by mean peak score (1000):
PALLD, KEAP1, CLASP2, PXT1, KCTD20, PES1, KLF15, TFE3, CDC14A, MTRNR2L2, GATAD2A, EVI5, NPAS4, RSPH14, THNSL1, DMWD, DYNC2H1, GASK1A, P2RX6, B9D1, VGLL4, TOR2A, MSMO1, CFAP54, TMEM140,
NDUFS3, KBTBD4, MTRNR2L8, SYT5, YWHAE, RBP5, XKR7, RFC5, RINT1, SRFBP1, HESX1, APPL1, RTF2, CEP128, SDCBP2, TMX4, PIN1, IQSEC3, MYOT, TPPP, TNFRSF10B, PPP1R11, LIMS1, NIM1K, BCAR3,
PTPN13, TP53BP1, HTR5A, TLCD1, CELSR3, USP54, CRB1, TRAPPC2L, GALNS, GFER, GRHL3, CFAP144, PROSER3, HSPB6, PPAN-P2RY11, PPAN, CUL7, LETM2, FANCF, RFX2, KAT2B, NUMA1, LRTOMT, CPLX2, RIN1,
ZBBX, L1CAM, IFT57, RPTOR, SARAF, EPHA10, KTI12, RFX1, PPM1E, GLRA1, TMEM95, TMEM109, SMKR1, SMG7, ADGRG1, SEMA4B, OTUB1, SEPTIN9, TTC23L, CCDC13, PANK4, PTPRC, ADISSP, PRR7, SAXO4,
ARNT, ZNF337, HPCA, MXI1, EFHC1, NXT1, MAPRE3, IL6ST, PRKCSH, ODAD3, RFX3, TTI2, TUSC3, CASC3, RGPD1, FAM167A, EFCAB10, HNRNPH2, NEGR1, BBS12, WDR36, MAPK8IP2, AP1S1, G3BP2, S100A2,
VPS33A, THAP10, LRRC49, PRPF38A, ORC1, VDAC3, BCLAF1, JOSD2, NEK2, ZSWIM2, ABHD2, SLC25A32, DCAF13, CYB5R4, SWSAP1, SPATA2, SPCS1, GLT8D1, CEP112, BARHL1, GPR137, RAB37, CEP57, CDK17, RDM1,
FAM131A, ATP11C, SST, HSP90B1, RPL34, STX16, EPB41L1, TBC1D19, MRPL40, HIRA, RGPD2, NLGN1, SCRT1, NAP1L1, STOML2, HMBS, POLR2J3, ZNF473, VRK3, TMEM242, STAT6, SACK1A, PRRT1, PPT2, CHURC1-FNTB,
CHURC1, SNAP25, PXN, ZWILCH, RPL4, TMEM231, USP49, MAST4, LIMS4, LIMS3, SPOP, RSPH4A, NUDT9, RBM38, CDC73, STT3B, TRIP4, RSPH3, CNTRL, IRAK1BP1, STAT3, VWA7, TOP3B, TAF8, RAB29,
MED23, TRIB1, GTF2H4, CHLSN, NLGN2, RAB36, EEF1A1, MARCHF2, MTF2, HSPBP1, TTC16, PTRH1, ARL13B, PIGW, MYO19, CPNE9, SMAP2, EXOSC6, WDR90, NFIA, SF3A3, KLHL4, CHGB, WDR74, PEX3,
ADAT2, NPPB, TRAF4, UBE2O, AANAT, DUSP18, ZMPSTE24, ZNF212, SPAG16, CRKL, MOB1B, FAN1, PDCD6IP, SRRM3, ZNF160, TFAP4, SEC11A, LHFPL5, SIRT4, FAM86B1, IFT81, H4C12, HIPK1, SLC39A3, ARHGEF2,
GP1BB, AK1, CMIP, VILL, JAM3, NEXN, MEIS2, MYG1, PMFBP1, H4C11, MAST2, ZNF862, STK40, ITGB3BP, EFCAB7, IFT70A, DSTYK, FADS2, FADS1, B3GAT3, ZNF8, IGFBP2, NUP214, RAB30, SELENOH,
SLC24A1, PDZD9, INTS14, ZNF281, FAM227B, DTWD1, PRAME, USP30, DVL2, TMED8, SAMD15, PCSK1N, KCNH4, FBRS, FIGN, UBE2L3, IRF9, DPYSL2, MZF1, KRABD2, NDUFAF1, HIF1A, EIF2S3, OGDHL, DCAF10,
CEP350, MEIS1, NUF2, GBA1, STX18, WASHC2C, NVL, MED25, IL1R1, NUDT7, CSTPP1, MAP1LC3B2, NAGLU, RUFY1, ATP2C1, WTAP, SOD2, NME1-NME2, NME1, SRI, MRPL44, WASF2, DDAH2, SIX5, MST1,
TOM1L2, DRC3, GTF2H2C_2, DNAJC6, ANP32E, FAM133B, TMEM91, B9D2, RPL37, TACO1, CCAR2, DMAP1, SVOP, ZNF536, PUM1, CRLS1, UBA7, RC3H1, HM13, VTA1, PAFAH2, NMBR, FAAP20, ZNF3, PLK3,
FBXO4, POLI, LMNA, POLDIP3, SCRIB, ETV3, VGF, NACAD, AARS2, UTP11, NAT14, PPP2R5B, TSPOAP1, PPP1R21, SSBP1, TMEM259, OPLAH, TMEM204, PTPRN, CDK16, RPS7, GTF2H2, DMTN, AGPAT4, ATP2B4,
NMT1, DCAKD, ATP5MC3, SDE2, KANSL3, CCNL1, ENPP3, ZNF292, MTF1, SCN9A, LRRC37A3, PCDH1, TATDN3, NSL1, HERPUD1, ZNF451, DNAJB2, CITED2, DHRS4, CFAP20, PELI1, NFE2, ELP3, AHCY, CTH,
SNAPC5, OBSL1, INHA, IFT56, HES3, GABARAPL2, ZBTB40, HK1, EEPD1, BNC2, RFFL, DYNLT4, LNPEP, GTF3C3, BTBD19, TSPAN2, GYPB, H4C4, BTG2, CCDC184, MRPS18C, HELQ, SLC25A45, MRPL53, NADK,
GYPE, SLC30A7, EXTL2, ANK1, MYO18A, IQCH, AAGAB, SPEF2, IPO4, MNAT1, MYBPHL, SNRPB, TBL1X, H2BC5, GAGE2C, GAGE2B, GAGE2A, POLR3E, TMEM101, SMAD3, LYSMD4, CACUL1, AP3S2, IFT38, SARS2,
MRPS12, HINT3, FOXN2, AP1M1, CAPN7, APLP1, CCDC71L, BAZ2A, NDUFV3, ARHGAP28, PTGS1, ZNF608, CDK5RAP1, RBM28, LRRC23, ADK, MTRNR2L9, SIRT5, SCFD1, CYRIB, AQP8, RNF217, RIOK3, CEP135, BMS1,
PARL, GTF3C5, SMIM30, C10orf67, ZBTB45, EIF1AD, BANF1, HOXB3, INTS12, GSTCD, DHX40, DRC8, NEU1, CTNNB1, COMMD1, LOC390877, GTF2F1, PDE7B, TCAIM, APOLD1, DIPK2A, DDX3X, MOB4, CCNA1, ZC3H10,
HEMK2, ZC3H6, SLC25A51, PGD, AMDHD2, DDX41, CFAP90, ACIN1, ZNF474, TPGS1, FRA10AC1, ARAP3, TNPO1, RIPOR3, STMN3, NBPF1, NAGK, DLG4, SPAG9, CCNC, UQCC6, CCDC88A, ATP5F1E, TFR2, DNAJC24,
DCDC1, PLEKHM3, BCL2L13, MS4A8, KDM3A, NSMF, NFE2L2, ZNF850, KDM1A, CLPX, DPY19L4, RNF43, DGKH, SPRING1, RNFT2, C3orf86P, SCAMP3, CHPT1, AKAP8, MRPL39, DNAJC16, LIN54, RPS6, HEXA, ERCC1,
KATNA1, GTF2B, ABCB10, OGG1, INO80C, GPN2, E2F5, F11R, LSG1, PGRMC2, RBBP5, WDR24, IFT70B, TSPAN14, MARCHF7, DYNLT2, ERMARD, DDX1, NDUFAB1, ZNF391, PRR5, OSBPL8, PIK3R3, HOMER1, TMEM248,
DNAJC9, RBM45, SPATC1L, FBXL17, TMEM222, VARS1, KEL, NOC3L, HMGCS1, SLC1A5, GTF2H2C, SYP, PRICKLE3, CCDC59, TTC21A, MTERF1, GORASP1, ZNF846, PAXBP1, WDTC1, SRSF7, H4C3, MVK, CBX5, XXYLT1,
PGBD5, AURKAIP1, OPA1, NR1H3, ACP2, PPIP5K2, GIN1, CATSPERG, SCGN, PHOSPHO2, CDH24, CFAP210, NRL, GYPA, TMCC2, P4HA1, MITD1, KIAA1586, TTC33, TMEM98, NXF1, ZNF843, BTN3A2, ZNF432, USP6NL,
PSMD14, MMP24, ANKRD36, ARRB1, ATP5MC2, MECR, RAD50, PTK6, PDE1A, VWC2L, FDX2, ATR, ABCB6, YARS1, S100PBP, GSTO1, ALX1, NSDHL, CETN2, METTL9, CAT, PIP4K2B, KLHL20, TMEM64, ECI1,
CCDC6, TMEM181, UBE2Q1, MAPK1, LRIF1, DCLRE1B, ATF3, AP4B1, NCOA7, EIF2B3, SPRYD3, PPCDC, CYP4F3, ZNF775, SMG8, COQ8B, RPL5, LPIN2, VPS29, RAD9B, NRAS, CCRL2, SLFN13, RANBP3, MMGT1,
FKBP8, DNAJC2, RBM18, MRRF, LOC100289561, HUS1, RIMOC1, DNAAF8, ANKS3, HSD3B7, TM4SF19, SRP9, KCTD16, DHRS13, CCDC30, WDR17, TSFM, ISG20, ANTXR2, MRPL34, LEMD3, ITPR1, POR, STAM2, SLC35B1,
SEC62, RIMBP3C, RIMBP3B, MAGOH, TOB2, SH3BGRL2, CRELD1, UBN2, BLVRB, TMA16, SELENOI, IST1, DTD2, ADGRF3, TRUB2, TDG, PRDX1, COQ4, AK7, ARL6IP1, C19orf33, ATXN2L, EIF2D, MFF, AHCYL1,
RANBP2, ODC1, NOL7, LRRC59, ACTL6B, QTRT2, CCDC191, TNPO3, TCAF2, CYCS, PNO1, MRPL16, ACCS, KDM2A, EZR, XTBD1, RNF5, CYREN, AGPAT1, MTIF2, KMT2D, BAG6, HDAC6, C21orf58, AFF4,
SP8, FASTKD1, ZSCAN31, ZNF428, WNK4, LPAR1, FLOT1, RILP, NDUFS7, DDIT4, SF3B6, PSMD5, HIGD2B, FAM228B, CEP162, BBS4, ZSCAN25, PJA2, JMJD1C, GCFC2, CEP97, HBQ1, TMEM230, PSD4, ANKRD36C,
EPM2A, CPQ, ZNF764, TRAF6, RAG1, METTL8, DCAF17, OGT, KIFBP, CDC42, HNMT, GORASP2, PRKCE, PHPT1, TCTN1, PCK2, MMADHC, MCOLN1, CZIB, SYT6, CLTC, POFUT4, SLC9B1, UTP25, TTC13,
SPN, NTSR2, MAN2C1, ZNF740, ST7, HSP90AB1, CSAD, SLC12A5, HEXIM1, DCP1A, MED15, GRAP2, MARCHF5, ECE1, CPEB3, CLIC4, SYT7, SNRPB2, KLHL32, IKBKG, SLF2, ELP6, SDF2L1, SPHK1, OGDH,
HMGN4, H4C2, FBXO6, E2F6, NWD1, PRKAG1, ABT1, ATAD3A, ZNF487, POC1A, H4C15, H4C14, STK10, RIPK1, ZNF790, MRPS15, PSMF1, PDE1C, NDUFS6, MRPL36, DNAJC27, CCDC34, LSM2, KPNB1, HSPA1B,
VPS72, RAD52, PLEKHG5, CYP51A1, PPOX, UGP2, TFAM, PLSCR2, MEMO1, KIAA1191, CYP4F11, TIGD1, MRPL24, EIF4E2, SLC16A3, PI16, CHEK1, CALM2, KCNH2, ICAM2, HOXB13, TEFM, NFYC, TAFA3, PNMA8A,
ZNF593, SERPINB6, EXOC2, DEF6, C1orf232, SERPINB1, POLR3B, OXSR1, CD8A, MRPL10, LRRC46, H4C8, CABIN1, ATP23, WASHC2A, TNFRSF21, THOC1, CALB1, HOXA5, ZNF546, TRDMT1, MAN2A2, HBP1, GNPAT, EHD4,
CPNE5, FSAF1, WDR6, ME1, COMMD2, CENPV, RPS27L, SEC23B, RIMBP3, NOTCH2NLC, HLTF, GATA1, MFAP3, FAM114A2, INTS2, RPL27, NET1, GNAL, BRF2, GPR78, AGBL3, SCAND3, GAB3, TTLL10, TRMO,
MIGA1, H2BC12, H2AC12, EIF1, HDHD2, INKA2, DDX20, BNIP3L, AKAP9, AGA, SSBP2, RTL10, OR52A1, GNB1L, WDR45, RGL2, ERCC6L2, ABCC5, SLC25A46, PSMA5, PRXL2B, PRKCA, ANXA2R, ZNRF1, UPK2,
DYRK1B, WDR35, SNRPE, CWC25, TCP11L2, AHI1, FNDC3A, ZNF282, TAL1, MRPS31, KLHDC10, ELF1, DNMT1, CNOT2, CD300A, AP3B1, ZC3HC1, YJU2, APOBEC3D, ANAPC11, ALYREF, H2BC26, H2AC25, RUNDC3A, PEMT,
RND2, ELK4, ASB6, ZNF165, PSMD3, MAP3K5, TVP23B, SACM1L, RXRA, PRMT5, NMNAT1, LZIC, DTWD2, DR1, BMPR2, SRSF11, SCAF11, NEUROD4, KLF1, FAM234A, DDX59, CIMIP6, RPF2, NRSN1, TGIF1

Factor: MYNN (myoneurin)
